Compounds and their targets, DrugCentral
Organism: Ovis aries

nimesulide: Prostaglandin G/H synthase 1 (PTGS1; pIC50 5.21; enzyme)
nimesulide: Prostaglandin G/H synthase 2 (PTGS2; pIC50 6.4; enzyme)
piroxicam: Prostaglandin G/H synthase 1 (PTGS1; pIC50 4.68; enzyme)
pranoprofen: Prostaglandin G/H synthase 1 (PTGS1; pIC50 5.51; enzyme)
resorcinol: Prostaglandin G/H synthase 1 (PTGS1; pKd 4.06; enzyme)
rofecoxib: Prostaglandin G/H synthase 1 (PTGS1; pIC50 4.63; enzyme)
rofecoxib: Prostaglandin G/H synthase 2 (PTGS2; pIC50 6.52; enzyme)
sulindac: Prostaglandin G/H synthase 1 (PTGS1; pIC50 4.8; enzyme)
thalidomide: Prostaglandin G/H synthase 1 (PTGS1; pIC50 6.43; enzyme)
thalidomide: Prostaglandin G/H synthase 2 (PTGS2; pIC50 6.3; enzyme)
valdecoxib: Cytochrome c oxidase subunit 1 (MT-CO1; pIC50 4.02; enzyme)
